Organism: Mus musculus
Source: Enrichr library MGI Mammalian Phenotype 2017
Set type: genes associated with a phenotype

Genes (38):
- a (nonagouti)
- Alg13 (asparagine-linked glycosylation 13)
- Apc (APC, WNT signaling pathway regulator)
- Aurkb (aurora kinase B)
- Axin1 (axin 1)
- Birc6 (baculoviral IAP repeat-containing 6)
- Ddx21 (DExD box helicase 21)
- Ext1 (exostosin glycosyltransferase 1)
- Fadd (Fas associated via death domain)
- Fzr1 (fizzy and cell division cycle 20 related 1)
- Gli3 (GLI-Kruppel family member GLI3)
- Haus3 (HAUS augmin-like complex, subunit 3)
- Ilf2 (interleukin enhancer binding factor 2)
- Jup (junction plakoglobin)
- Kidins220 (kinase D-interacting substrate 220)
- Kif1b (kinesin family member 1B)
- Kitl (kit ligand)
- Knl1 (kinetochore scaffold 1)
- Ltn1 (listerin E3 ubiquitin protein ligase 1)
- Mcm5 (minichromosome maintenance complex component 5)
- Mib1 (MIB E3 ubiquitin protein ligase 1)
- Mir205 (microRNA 205)
- Mthfd1l (methylenetetrahydrofolate dehydrogenase (NADP+ dependent) 1-like)
- Mtor (mechanistic target of rapamycin kinase)
- Ngly1 (N-glycanase 1)
- Nip7 (NIP7, nucleolar pre-rRNA processing protein)
- Notch1 (notch 1)
- Notch2 (notch 2)
- Pnpt1 (polyribonucleotide nucleotidyltransferase 1)
- Pofut2 (protein O-fucosyltransferase 2)
- Prc1 (protein regulator of cytokinesis 1)
- Pten (phosphatase and tensin homolog)
- Rab7 (RAB7, member RAS oncogene family)
- Runx1 (runt related transcription factor 1)
- Siva1 (SIVA1, apoptosis-inducing factor)
- Stip1 (stress-induced phosphoprotein 1)
- T (brachyury, T-box transcription factor T)
- Tal1 (T cell acute lymphocytic leukemia 1)

Gene set: MP:0008762 embryonic lethality
